visceral heterotaxy 12
Mus musculus, Alliance of Genome Resources disease annotations

A visceral heterotaxy that is characterized by defects in the asymmetric positioning of visceral organs across the left-right axis, known as laterality defects and that has material basis in homozygous or compound heterozygous mutation in the CIROP gene on chromosome 14q11.

Identifier: DOID:0051026
Synonyms: HTX12; Visceral Heterotaxy 12, Autosomal
Parent terms: is a autosomal recessive disease; is a Visceroatrial Heterotaxy, Autosomal Recessive
Evidence codes: IEA electronic annotation

Associated genes (1):
- Cirop (ciliated left-right organizer metallopeptidase): implicated via orthology, IEA based on CIROP (Hsa)
